# cellular macromolecular complex assembly

Organism: Homo sapiens
Source: Harmonizome dataset GO Biological Process Annotations 2015
Set type: biological process

The aggregation, arrangement and bonding together of a set of macromolecules to form a complex, carried out at the cellular level. (Gene Ontology, GO_0034622)

Genes (521):
TAF1, ATP6V0A2, LUC7L2, EIF2D, NCBP1, SNRPD1, ARHGAP6, PXN, NDUFS7, VIL1, TUBE1, SYNJ1, KAT6A, ERAL1, KIF4B, SNRPG, CENPW, ASF1B, NOCT, RC3H1, NLRP3, ANG, AGO1, LIMD1, CHCHD5,
PSMD5, GTF2H5, GREM1, PDGFC, CABIN1, OXA1L, DYNC1H1, SHPRH, BIN1, VAMP7, ANLN, ADRM1, SNRPB, COX11, DDX1, RPF1, CLU, ATXN2, SRC, APCS, DNM1L, EIF3D, RACGAP1, CHAF1B, TFAM,
NCK2, SART3, TSPYL4, PUM2, UVRAG, PTK2B, PSMD9, COBL, SURF1, NUP107, H2BC11, NIP7, WASF3, SMAD4, NSG2, H2BC3, MIS18BP1, CHRNA3, POGZ, TUBB2B, NAP1L3, TMED2, ARL6, TGS1, CASQ2,
NASP, HSP90AA1, SOX9, PTBP2, ZMYND10, ZNHIT6, MAF1, NUP98, AURKC, CENPF, TTC17, EIF3C, FGF13, H1-10, ACAD9, DAB2, CLNS1A, ATXN2L, ASF1A, TSPYL1, EIF3B, SPMAP2, CENPH, TRPV4, SNRPD2,
VAMP8, NDUFS5, H1-3, NAP1L2, ZFYVE9, TUBA1A, SET, AURKB, ATRX, HLA-DRA, DNAAF11, PSMG1, SNRPC, NUFIP1, GSN, MYH11, CDC45, YTHDC1, SNX9, CENPM, KIF23, EID2, TUBB1, NDUFS8, NAP1L5,
TXNL4A, AGO4, NOL3, GEMIN7, SRSF9, H1-4, H1-8, CRNKL1, SMYD3, TSPYL2, IPO4, CADPS, DAXX, CENPQ, CLINT1, H2BC26, VMA21, EIF3G, TPR, NUP93, FCHO1, SETX, NDC1, TMED10, SMAD1,
CNOT7, VAMP3, NPM1, ODAD2, TESPA1, AIF1, NCBP2, TUBA4A, ATF1, CD2BP2, STRAP, PHAX, SNRPE, EIF3F, SNRPF, FBXO5, DNAAF4, DNAAF3, SNAP29, CASQ1, RPS6, SCAF11, MBNL1, MLH1, DNAAF5,
H2BC5, TUBB6, MKKS, H2BC18, COX10, TGFBR3, DNAAF1, PRPF19, PREX1, AHCTF1, JAK2, DIAPH1, RPA3, SHQ1, GCFC2, HSPA4, MCM2, GEMIN2, SF3A3, RUVBL1, RRP7A, CCL5, EIF3H, DDX20, RAD51,
CCDC39, PSMD10, SF3A2, TBCA, TIMM21, WAS, HJURP, ADRB2, TMEM70, EIF3E, GTF2A2, TAFAZZIN, CYBA, SMNDC1, LSM14A, UBE2C, STX4, SRSF6, CSNK2B, RSF1, EGF, UBE2S, PDE4DIP, SRSF5, TCF4,
TSPY4, H2BC14, RPS14, MIS18A, DDX23, HSPD1, DDX3X, COA1, SNAP23, CENPC, RBMXL1, CRYAB, GEMIN8, SLU7, CENPA, NUBPL, ADAR, H2AB1, GEMIN4, TUBB, NRG3, ATPAF2, PRPF6, EIF3K, LUC7L3,
USP39, PADI4, FKBP1A, CAND1, PRMT5, PRLR, RAB1A, SRP54, AGO3, POLR2D, MID1IP1, CENPT, COG4, SNAP25, SNRPD3, LONP1, KNL1, PSMD11, CD3E, EIF3J, TCIRG1, NDUFAF3, AP2S1, H1-0, TSPY2,
CENPE, HAT1, NAP1L1, AARS2, MAP7D3, EIF3I, PIK3C2A, DTHD1, HEY2, SF1, POLR1E, COA3, H2BC21, EIF3M, H1-2, NDUFS4, MIS12, CPAP, CHMP4A, PDE4D, CHAF1A, CENPN, USP4, RPS19, RBBP4,
TUBB2A, BCS1L, CRP, CTTN, TICRR, BMS1, SRSF10, BBS10, TMEM33, EIF2A, TUBD1, PRMT7, FMOD, NAP1L4, TSR1, TEKT2, TXNL4B, TAF7, DIAPH2, SRPK2, EFL1, COX19, WDR77, LZTS2, ITGB3BP,
RPF2, TRAF2, H2BC12, OIP5, PICALM, AGO2, RBM5, RAMAC, DENR, TUBB8, CCDC40, HIP1, DNAAF19, COX18, CENPL, FGG, RPS17, FGB, CCT6B, RAD52, VAMP1, CENPO, SFSWAP, COX14, TAF7L,
DNAAF2, H1-1, H3-4, PRPF31, GEMIN6, MSRB2, ALDOB, BRIX1, PTK2, KIF13A, SNAP47, NDUFAF4, NCK1, H1-6, CELF1, GRB7, UBN1, NDUFAF7, RIC3, SMAD3, EIF3L, CENPP, TUBA1B, TTN, RPA1,
CALR, DDX39B, EIF3A, PATL1, BRD2, PRPF3, TCAP, ATP6V0A1, WASF1, SBDS, PIAS1, DACH1, CATIP, ANGPT1, CADPS2, HIRA, COX15, CALY, SLC25A33, VAMP4, H2AX, CENPV, EPS15, SDHAF1, MBD2,
STRA13, MAP10, GAS7, DNAAF6, H2BC9, WNT3A, SMARCA5, TUBA1C, CELF4, NRG1, MYBPC3, DDX6, EIF3CL, SRSF1, NSUN4, ATP6V0A4, TUBAL3, TSPYL6, RAP1GDS1, UQCC2, MCTS1, CLP1, TBC1D20, SETSIP, H2BW2,
CHMP2A, FKBP4, TUBB4B, SPAG1, CENPK, NAA60, PSMG2, RPSA, TUBA3E, SRSF12, OGFOD1, SOX12, NUP153, NSG1, TSPY8, NEFL, FCHO2, ANGPT4, TARBP2, SCO2, SNAP91, DRC1, MT-CO3, NLRP5, VCX,
NUP205, CENPI, POMP, FGA, SF3A1, MICALL2, CAND2, DMD, PIH1D1, H2BW1, RPL38, ZRSR2, ODAD1, MTERF4, HLA-DMB, SART1, MACROH2A1, PSIP1, RBBP7, MSRB1, EIF6, KAT6B, PFDN6, RAC1, MAPK8IP2,
BICD1, KIF4A, ARL2, PRPF8, TUBB4A, TTC19, LUC7L, RPS15, NDUFAF6, H2BC1, MACROH2A2, TCP1, SNUPN, CCT2, EXOC8, NDUFAF5, GEMIN5, SPMIP6, PILRB, H2BC15, MPV17L2, H2BC13, SCO1, CENPU, AXIN1,
H2BC17, UNC13B, UQCC1, OOEP, TUBB3, HMGB2, ANP32B, TAF1B, MTSS1, TSPYL5, H1-5, BBS12, DICER1, SMAD2, TPPP, C1QBP, CIRBP, HP1BP3, RPA2, SNRNP200, TGFB1

Link: http://amigo.geneontology.org/amigo/term/GO:0034622
